Lymph_Node-intermediate monocyte
Homo sapiens, Harmonizome dataset Tabula Sapiens Gene-Cell Associations

intermediate monocyte from lymph node associated with CL_0002393 (Tabula Sapiens)

Set type: cell type
Association: gene-cell type associations by differential expression of gene across cell types
Measurement: gene expression by RNA-seq

Genes (100):
- NLRP3 (NLR family pyrin domain containing 3)
- CD1B (CD1b molecule)
- FGL2 (fibrinogen like 2)
- NAIP (NLR family apoptosis inhibitory protein)
- AOAH (acyloxyacyl hydrolase)
- THBS1 (thrombospondin 1)
- PTPRE (protein tyrosine phosphatase receptor type E)
- DMXL2 (Dmx like 2)
- C5AR1 (complement C5a receptor 1)
- RUFY4 (RUN and FYVE domain containing 4)
- IFI30 (IFI30 lysosomal thiol reductase)
- EREG (epiregulin)
- RNF144B (ring finger protein 144B)
- CCL24 (C-C motif chemokine ligand 24)
- CYBB (cytochrome b-245 beta chain)
- LILRB1 (leukocyte immunoglobulin like receptor B1)
- CTSS (cathepsin S)
- IL10 (interleukin 10)
- IRAK3 (interleukin 1 receptor associated kinase 3)
- PLEK (pleckstrin)
- TNFRSF1B (TNF receptor superfamily member 1B)
- ADGRE2 (adhesion G protein-coupled receptor E2)
- SLC43A2 (solute carrier family 43 member 2)
- ZEB2 (zinc finger E-box binding homeobox 2)
- DPYD (dihydropyrimidine dehydrogenase)
- MPEG1 (macrophage expressed 1)
- AIF1 (allograft inflammatory factor 1)
- FCN1 (ficolin 1)
- ITGAX (integrin subunit alpha X)
- TNFAIP3 (TNF alpha induced protein 3)
- ADAMDEC1 (ADAM like decysin 1)
- EBI3 (Epstein-Barr virus induced 3)
- MXD1 (MAX dimerization protein 1)
- TET3 (tet methylcytosine dioxygenase 3)
- PSTPIP2 (proline-serine-threonine phosphatase interacting protein 2)
- TMEM170B (transmembrane protein 170B)
- TBXAS1 (thromboxane A synthase 1)
- IL10RA (interleukin 10 receptor subunit alpha)
- CD1D (CD1d molecule)
- CCRL2 (C-C motif chemokine receptor like 2)
- THEMIS2 (thymocyte selection associated family member 2)
- SH2B3 (SH2B adaptor protein 3)
- ARRB2 (arrestin beta 2)
- CCDC88A (coiled-coil and HOOK domain protein 88A)
- HCLS1 (hematopoietic cell-specific Lyn substrate 1)
- PLXNC1 (plexin C1)
- RASSF2 (Ras association domain family member 2)
- SECTM1 (secreted and transmembrane 1)
- IL1B (interleukin 1 beta)
- IGSF6 (immunoglobulin superfamily member 6)
- MMP19 (matrix metallopeptidase 19)
- CPPED1 (calcineurin like phosphoesterase domain containing 1)
- RAB20 (RAB20, member RAS oncogene family)
- PRR11 (proline rich 11)
- IRS2 (insulin receptor substrate 2)
- SIGLEC12 (sialic acid binding Ig like lectin 12)
- COTL1 (coactosin like F-actin binding protein 1)
- NFKBIZ (NFKB inhibitor zeta)
- RASGEF1B (RasGEF domain family member 1B)
- SAMSN1 (SAM domain, SH3 domain and nuclear localization signals 1)
- NAMPT (nicotinamide phosphoribosyltransferase)
- STX11 (syntaxin 11)
- NR4A2 (nuclear receptor subfamily 4 group A member 2)
- IL1R2 (interleukin 1 receptor type 2)
- CSF1R (colony stimulating factor 1 receptor)
- CLEC4A (C-type lectin domain family 4 member A)
- CFP (complement factor properdin)
- CCL3L1 (C-C motif chemokine ligand 3 like 1)
- BCL2A1 (BCL2 related protein A1)
- CD302 (CD302 molecule)
- HCK (HCK proto-oncogene, Src family tyrosine kinase)
- FLT3 (fms related receptor tyrosine kinase 3)
- PLAUR (plasminogen activator, urokinase receptor)
- TLR2 (toll like receptor 2)
- FGR (FGR proto-oncogene, Src family tyrosine kinase)
- PIK3AP1 (phosphoinositide-3-kinase adaptor protein 1)
- LGALS9 (galectin 9)
- FERMT3 (FERM domain containing kindlin 3)
- CD4 (CD4 molecule)
- TMEM106A (transmembrane protein 106A)
- LILRA2 (leukocyte immunoglobulin like receptor A2)
- PTAFR (platelet activating factor receptor)
- SIGLEC10 (sialic acid binding Ig like lectin 10)
- CLEC10A (C-type lectin domain containing 10A)
- TNFSF13B (TNF superfamily member 13b)
- FCER1G (Fc epsilon receptor Ig)
- SRGN (serglycin)
- SLC16A6 (solute carrier family 16 member 6)
- SPI1 (Spi-1 proto-oncogene)
- CPM (carboxypeptidase M)
- CPVL (carboxypeptidase vitellogenic like)
- LYN (LYN proto-oncogene, Src family tyrosine kinase)
- MS4A6A (membrane spanning 4-domains A6A)
- LILRB2 (leukocyte immunoglobulin like receptor B2)
- BID (BH3 interacting domain death agonist)
- NFAM1 (NFAT activating protein with ITAM motif 1)
- C5AR2 (complement C5a receptor 2)
- CMKLR1 (chemerin chemokine-like receptor 1)
- CLEC7A (C-type lectin domain containing 7A)
- TYROBP (transmembrane immune signaling adaptor TYROBP)
